Organism: Homo sapiens
Source: Harmonizome dataset GO Molecular Function Annotations 2015
Set type: molecular function

Genes (13):
SLC13A1, SLC13A4, SLC26A1, SLC26A10P, SLC26A11, SLC26A2, SLC26A3, SLC26A4, SLC26A5, SLC26A6, SLC26A7, SLC26A8, SLC26A9

Set: sulfate transmembrane transporter activity
Catalysis of the transfer of sulfate ions, SO4(2-), from one side of a membrane to the other. (Gene Ontology, GO_0015116)
Link: http://amigo.geneontology.org/amigo/term/GO:0015116
